# citrate synthase activity

Organism: Dictyostelium discoideum
Source: Gene Ontology annotations
Aspect: molecular function
Evidence codes: IBA biological aspect of ancestor; IDA direct assay; IEA electronic annotation; ISS sequence or structural similarity

Catalysis of the reaction: acetyl-CoA + H2O + oxaloacetate = citrate + CoA.

Genes annotated directly (4):
- DDB_G0275311 (citrate synthase, mitochondrial): enables, IEA; ISS; IBA
- cshA (citrate synthase): enables, IDA PMID:15225305; IEA; IBA
- gltA (citrate synthase): enables, IEA; IBA; ISS PMID:15225305
- DDB_G0287281 (citrate synthase): enables, IBA

Identifier: GO:0036440
Synonyms: citrate (Re)-synthase activity; citrate (Si)-synthase activity
Parent terms: is a acyltransferase activity, acyl groups converted into alkyl on transfer
